# MP_ABNORMAL_MAXILLARY_SHELF_MORPHOLOGY

Organism: Mus musculus
Source: MSigDB 2026.2.Mm, Mammalian Phenotype Ontology

any structural anomaly of the bony projection of the maxilla that normally fuses with palatine shelf to form secondary (hard) palate

Members (29):
Alx1 Bmp7 Bnc2 Cdon Csgalnact1 Dlx2 Dlx5 Ednrb Esrp1 Eya1 Foxf2 Glg1 Gli2 Jag2 Kcnj13 Kcnj2 Memo1 Mn1 Msx1 Pax6 Pax9 Prickle1 Prrx1 Rspo2 Spry2
Tgfb2 Tmem107 Vax1 Zeb1

Exact source: MP:0004538
